Gene set: MIF4GD
Species: Homo sapiens
Database: Harmonizome dataset Pathway Commons Protein-Protein Interactions
Description: MIF4G domain containing. This gene encodes a protein which interacts with the N-terminus of the stem-loop binding protein (SLBP) and the 3' end of histone mRNA. This interaction facilitates the activation of histone mRNA translation. Alternative splicing results in multiple transcript variants encoding different isoforms. [provided by RefSeq, Jun 2011] (NCBI Entrez Gene Database, 57409)
Link: http://www.ncbi.nlm.nih.gov/gene/57409
Set type: interacting protein
Association: protein-protein associations from low-throughput or high-throughput protein-protein interaction data
Measurement: association by data aggregation

Genes (13):
- DDX19A (DEAD-box helicase 19A)
- DHX16 (DEAH-box helicase 16)
- EXOSC6 (exosome component 6)
- HDAC4 (histone deacetylase 4)
- HGS (hepatocyte growth factor-regulated tyrosine kinase substrate)
- HINFP (histone H4 transcription factor)
- ILF2 (interleukin enhancer binding factor 2)
- LSM5 (LSM5 homolog, U6 small nuclear RNA and mRNA degradation associated)
- PDXDC1 (pyridoxal dependent decarboxylase domain containing 1)
- PPARG (peroxisome proliferator activated receptor gamma)
- PPIP5K1 (diphosphoinositol pentakisphosphate kinase 1)
- SVIL (supervillin)
- UBQLN4 (ubiquilin 4)
